HP_MODERATE_INTELLECTUAL_DISABILITY
Homo sapiens, MSigDB 2026.2.Hs, Human Phenotype Ontology

Moderate intellectual disability. Moderate intellectual disability (ID) is defined as a type of ID characterized by moderately sub-average adaptive functioning and intellectual functioning, with an intelligence quotient (IQ) the range of 35-49. [https://orcid.org/0000-0002-0736-9199]

Exact source: HP:0002342

Members (215):
RNU4ATAC, CNKSR2, FLVCR1, NCAPD2, ANKRD11, MAU2, ITPR1, ARX, MAN1B1, DPF2, SATB2, ALX4, RSPRY1, UBE2A, DCHS1, PRPS1, UBR5, DNMT3A, APC2, MSL2, GRIN1, ASXL3, EEFSEC, PGM3, NCAPH,
RNU4-2, BAIAP2, ANK3, AHDC1, TMEM67, SHMT2, NSUN2, NHS, CACNG2, ATP6V0C, MT-TE, FTSJ1, TAF1, HNRNPC, HNRNPK, ENTPD1, NAV3, AKT1, SNRPN, MAGEL2, RPS6KC1, CWF19L1, WDR62, FZR1, CWC27,
GRIA3, KDM5B, TOR1A, WSB2, NSD1, XYLT1, EXT2, TBCD, SRPK3, CCNK, MAB21L1, KDM6B, PIGO, SLC2A1, ZNF711, SMOC1, PGAP1, PIGA, NDN, PIGY, KDM2B, IL1RAPL1, SRCAP, SLC35A3, ADCY5,
GTF3C3, HYCC1, AFG2A, NDUFAF1, STAG2, SOX4, SEL1L, MED13L, FBLN1, PIGL, POLR3A, DMXL2, SMARCE1, PSPH, OCA2, DARS2, COQ4, RBMX, PREPL, GTPBP2, L1CAM, SMARCB1, PGAP2, POLR3B, ZBTB11,
CASK, COL1A2, PPM1B, CC2D2A, ZSCAN10, RDH11, EBP, FGFR3, COG1, MED16, PTRH2, SHANK3, DHX9, CDK5RAP2, INPP5E, PDE2A, ZMYM3, FGFR2, LAMA1, TGM6, EGF, PGAP3, ARID2, AGO1, YY1,
SGSM3, TAF4, ZFX, RBSN, TDO2, CHD8, GRIN2A, NFIX, GTF2E2, AP1S2, SLC16A2, TMEM70, XPO1, DPAGT1, WARS2, GLUD1, PSMD12, CDH11, CPAP, BCL11A, PPP2R5D, SYNGAP1, OPHN1, SMARCD1, PTDSS1,
INPP4A, HMGCL, MED25, CHRNA7, KLF13, TCF4, FOXP1, SLC45A1, SARS1, PLP1, LRRC7, LRRC8C, WBP4, VPS16, ARID1A, SLC3A1, SMARCC2, FMR1, USP9X, MED12, CNTNAP2, THOC2, PAX1, REL, MPV17,
RNU5B-1, PIGV, SOX11, PIGW, TWIST1, ATXN7L3, MMADHC, PAN2, COG5, HPRT1, SLC6A17, PUF60, UROC1, CLCN4, SMARCA4, KLHL20, ALDH18A1, NDUFAF5, FEM1B, MAB21L2, RNU2-2, KICS2, MECP2, GABRA1, COQ8A,
PRMT7, CAMKMT, TOP2B, RTTN, CUL4B, UNC13A, TTI2, FAT4, RPGRIP1L, PCDH19, KIF5A, SLC9A7, MYT1L, ARID1B, SCN1A
